GO term: 3'-tRNA processing endoribonuclease activity
Species: Drosophila melanogaster
Database: Gene Ontology annotations
Description: Catalysis of the endonucleolytic cleavage of RNA, removing extra 3' nucleotides from tRNA precursor, generating 3' termini of tRNAs. A 3'-hydroxy group is left at the tRNA terminus and a 5'-phosphoryl group is left at the trailer molecule.
Identifier: GO:0042781
Synonyms: 3' tRNA processing endoribonuclease activity; 3' tRNase activity; tRNA 3' endonuclease activity
Parent terms: is a tRNA-specific ribonuclease activity; is a RNA endonuclease activity producing 5'-phosphomonoesters, hydrolytic mechanism
Aspect: molecular function
Evidence codes: IBA biological aspect of ancestor; IDA direct assay; IEA electronic annotation; IMP mutant phenotype

Genes annotated directly (1):
- RNaseZ (Ribonuclease Z): enables, IMP PMID:23867108; IMP PMID:26553808; IDA PMID:29045449; IEA; 1 more
